single-organism membrane organization
Homo sapiens, Harmonizome dataset GO Biological Process Annotations 2015

A process which results in the assembly, arrangement of constituent parts, or disassembly of a membrane, involving only one organism. (Gene Ontology, GO_0044802)

Link: http://amigo.geneontology.org/amigo/term/GO:0044802
Set type: biological process

Genes (624):
A4GALT, AAAS, ABCA1, ABCA12, ABCA4, ABCA7, ACAA2, ADAM2, ADIPOQ, ADORA1, AFG3L2, AGRN, AHNAK2, AKT1, AKT2, ALKBH7, AMN, ANK1, ANK2, ANK3, ANKFY1, ANKLE2, ANO3, ANO4, ANO6,
ANO7, ANO9, ANXA2, AP3D1, APOE, ARFRP1, ARHGAP26, ARL6, ARL6IP1, ATF2, ATG3, ATG4A, ATG4B, ATG4C, ATG4D, ATG7, ATG9A, ATP10A, ATP10B, ATP10D, ATP11A, ATP11B, ATP11C, ATP1B1, ATP1B3,
ATP8A1, ATP8A2, ATP8B1, ATP8B2, ATP8B3, ATP8B4, ATP9A, ATP9B, BAD, BAG4, BAIAP2, BAIAP2L1, BAIAP2L2, BAK1, BANF1, BAX, BBS1, BBS2, BCL2, BCL2L1, BCL2L11, BET1, BID, BIN2, BLOC1S2,
BLZF1, BNIP1, BNIP3, BNIP3L, BSG, C2CD4A, C2CD4B, C2CD5, CACNA1A, CACNB1, CALCR, CAMK2A, CAPN3, CATSPER1, CAV1, CAV2, CAV3, CCNB1, CCNB2, CD2, CD24, CD9, CDC50A, CDH1, CDK1,
CDK5, CHCHD3, CHCHD6, CHM, CHMP4A, CHMP4B, CHRNB1, CLIP1, CLN3, CLN8, CLU, CNEP1R1, CNP, CNTN2, CNTNAP2, COX18, CPE, CRB1, CRB3, CRISP1, CTDNEP1, CXCR4, DDOST, DENND4C, DLG1,
DLG2, DLG3, DLG4, DMPK, DNAJA3, DNM1L, DOC2A, DOC2B, DOCK2, DOK7, DPP10, DPP6, DVL1, DYSF, EEA1, EHD2, EHD3, EMD, EMP2, EPB41L3, EQTN, ETV5, EYA2, FA2H, FAT4,
FCER1G, FCHO2, FERMT2, FGF13, FIS1, FLNA, FNBP1L, GAS6, GCC2, GDAP1, GDNF, GLDN, GNAI3, GOLGA4, GOLGA7, GOLPH3, GOSR2, GPER1, GPHN, GPR158, GRIK2, GRIK5, HEBP2, HGS, HPS6,
HSP90AA1, HSPA4, HTT, ICMT, IFT122, IL1RAPL1, INPP5K, IRAG2, ITGA4, ITGAL, ITGB1, ITGB1BP1, ITGB2, ITGB7, IZUMO1, IZUMO1R, JSRP1, KCNIP2, KCNIP3, KCNIP4, KCNN4, KIF13A, KRT18, LETM1, LIN7A,
LIN7B, LIN7C, LMNA, LPIN1, LRP4, LRRC4, LRRTM4, MACF1, MADCAM1, MAGI2, MAL, MAP7, MFF, MFN1, MFN2, MICALL1, MIEF1, MIEF2, MOAP1, MT3, MTCH1, MTCH2, MTSS1, MTSS2, MUSK,
MYADM, MYH10, MYH2, MYL12A, MYMK, MYO18A, MYO1C, MYO5A, MYOC, MYOF, MYRF, NAIF1, NCF1, NDEL1, NDRG1, NDUFA13, NEK6, NEK9, NFASC, NKD2, NLGN1, NLGN2, NLGN3, NLGN4X, NME7,
NPC1, NRCAM, NRXN1, NRXN2, NSF, NSFL1C, NUP107, NUP133, NUP153, NUP155, NUP160, NUP188, NUP205, NUP210, NUP214, NUP35, NUP37, NUP42, NUP43, NUP50, NUP54, NUP58, NUP62, NUP85, NUP88,
NUP93, NUP98, OGA, OMA1, OPA1, OPTN, OSBPL8, P2RX7, P2RY1, PACS1, PACS2, PACSIN1, PACSIN2, PACSIN3, PAFAH1B1, PAK1, PALM, PALS1, PARD3, PDZD11, PEX16, PEX19, PEX26, PEX3, PEX5,
PICK1, PIGR, PIGW, PIP5K1A, PLD6, PLEKHF1, PLK1, PLSCR1, PLSCR2, PLSCR3, PLSCR4, PMAIP1, POM121, PPIF, PPIL2, PPP2CA, PPP2R1A, PPP2R2A, PPT1, PRELID1, PRKCA, PRKCB, PRKCI, PRKCZ, PRKG2,
PTCH1, PTEN, PTPRD, RAB10, RAB11A, RAB12, RAB15, RAB20, RAB26, RAB31, RAB34, RAB37, RAB38, RAB39A, RAB3A, RAB3B, RAB3C, RAB3D, RAB3IP, RAB40A, RAB40AL, RAB40B, RAB40C, RAB7A, RAB8A,
RAB8B, RAB9A, RAB9B, RABGEF1, RAC1, RAE1, RAMP1, RAMP2, RAMP3, RANBP2, RAP2A, RAPGEF2, RAPGEF6, RAPSN, RBSN, REEP2, REEP3, REEP4, RELN, RER1, RFT1, RFTN1, RHOT1, RHOT2, ROPN1B,
RPH3A, RPH3AL, RPL10, RPL10A, RPL11, RPL12, RPL13, RPL13A, RPL14, RPL15, RPL18, RPL18A, RPL19, RPL21, RPL22, RPL23, RPL23A, RPL24, RPL26, RPL26L1, RPL27, RPL27A, RPL28, RPL29, RPL3,
RPL30, RPL31, RPL32, RPL34, RPL35, RPL35A, RPL36, RPL36A, RPL37, RPL37A, RPL38, RPL39, RPL3L, RPL4, RPL41, RPL5, RPL6, RPL7, RPL7A, RPL8, RPL9, RPLP0, RPLP1, RPLP2, RPN1,
RPN2, RPS10, RPS11, RPS12, RPS13, RPS14, RPS15, RPS15A, RPS16, RPS17, RPS18, RPS19, RPS2, RPS20, RPS21, RPS23, RPS24, RPS25, RPS27, RPS27A, RPS28, RPS29, RPS3, RPS3A, RPS4X,
RPS4Y1, RPS5, RPS6, RPS7, RPS8, RPS9, RPSA, RTL10, RTP3, RTP4, S100A10, SAMD9L, SAMM50, SCLT1, SCN3B, SDCBP, SEC11A, SEC11C, SEC22A, SEC22C, SEC61A1, SEC61B, SEC61G, SEC62, SEC63,
SEH1L, SERP1, SERPINA5, SGIP1, SH3PXD2B, SH3TC2, SHANK3, SLC9A1, SNAP23, SNAP25, SNAP29, SNAP47, SNAPIN, SNCA, SNX3, SNX33, SNX9, SOD1, SPAG4, SPAM1, SPCS1, SPCS2, SPCS3, SPESP1, SPTA1,
SPTB, SPTBN1, SPTBN4, SRP14, SRP19, SRP54, SRP68, SRP72, SRP9, SRPRA, SRPRB, SSNA1, SSR1, SSR2, SSR3, SSR4, STOML2, STX10, STX11, STX12, STX16, STX17, STX18, STX19, STX1A,
STX1B, STX2, STX3, STX4, STX5, STX6, STX7, STX8, STXBP1, SUMO1, SUN1, SUN2, SUN3, SUN5, SYNDIG1, SYNE2, SYNGAP1, SYP, SYS1, SYT1, SYT10, SYT11, SYT12, SYT13, SYT14,
SYT16, SYT17, SYT2, SYT3, SYT4, SYT5, SYT6, SYT7, SYT8, SYT9, SYTL1, SYTL2, SYTL3, SYTL4, SYTL5, TAFAZZIN, TAOK2, TARDBP, TC2N, TECPR1, TESC, THEM4, TIE1, TIMM10, TIMM22,
TIMM50, TIMM9, TMED10, TMED2, TMEM43, TNIK, TOMM22, TOR1A, TOR1AIP1, TOR1B, TP53, TPR, TPST2, TRAM1, TRDN, TRIAP1, TRIM72, TSC2, TSNARE1, UBA52, UBXN2A, UBXN2B, USO1, USP30, VAMP1,
VAMP2, VAMP3, VAMP4, VAMP5, VAMP7, VAMP8, VAPA, VAPB, VAV3, VCPIP1, VPS41, VPS4A, VRK1, VTI1A, VTI1B, WDR19, WHAMM, WIPI2, XKR8, YKT6, ZDHHC22, ZDHHC23, ZFYVE27, ZMPSTE24
